microRNA set: male genitalia development
Species: Homo sapiens
Database: miEAA, miRPathDB GO Biological process mature

microRNAs (6):
- hsa-miR-181a-5p
- hsa-miR-5003-5p
- hsa-miR-1266-3p
- hsa-miR-488-5p
- hsa-miR-22-3p
- hsa-miR-205-5p
